# proteasome regulatory particle

Organism: Arabidopsis thaliana
Source: Gene Ontology annotations
Aspect: cellular component
Evidence codes: IEA electronic annotation

A multisubunit complex, which caps one or both ends of the proteasome core complex. This complex recognizes and unfolds ubiquitinated proteins, and translocates them to the proteasome core complex.

Genes annotated directly: part of, IEA (4):
RPN12b, RPN8A, MEE34, RPN12a

Further genes annotated to more specific terms (30):
RPN1B, RPT3, RPT1A, AT2G32730, DSS1(V), RPN13, EMB2719, AT1G53780, RPN1A, DSS1(I), AT4G24820, AT1G04810, RPT2b, EMB2107, AT1G75990, RPT6A, RPT4A, RPN5B, AT4G04180, RPT2a, AT5G45620, RPT5B, ATS9, AT1G45000, AT5G23540,
RPT5A, RPN10, AT5G57950, AT4G19006, AT5G20000

Identifier: GO:0005838
Synonyms: PA700-dependent proteasome activator
Parent terms: is a protein-containing complex; part of proteasome accessory complex
Child terms with annotated genes: proteasome regulatory particle, base subcomplex (18); proteasome regulatory particle, lid subcomplex (16)
